# hsa-miR-4639-5p

Organism: Homo sapiens
Source: Harmonizome dataset TargetScan Predicted Conserved microRNA Targets
Set type: microRNA
Association: target gene-microRNA associations predicted using conserved miRNA seed sequences
Measurement: association by computational motif search

Genes (266):
NRXN3, UNC13D, EFR3B, CCDC85A, ZNF710, MIPOL1, CACNA1B, RNF216, FMNL2, KDM4A, ZNF609, ZBTB8A, LEFTY2, DYNLL2, PFN2, HELZ, LPP, ST8SIA5, CD93, RNF180, CAMTA1, MAP7, CPSF2, GOLPH3, BLOC1S5,
ARID4A, ATG4C, CD82, TUFT1, U2SURP, SLC35F3, MAGI3, KRTAP3-1, ADAMTS6, KCTD3, B4GALT1, BDP1, C8orf44-SGK3, SGK3, PRUNE2, OTUD3, LAMP2, SLC5A3, RAP1B, TRIM23, FZD3, EIF4E3, RLIM, APOLD1, CRISPLD1,
GGT7, DYRK1A, MYH11, FOXK1, CLCN5, MAK, IRF2BPL, GNAI3, CDH2, NAPB, TOX, TSPAN13, JPT2, DUSP2, ELAVL2, MRTFB, NPAS3, SAP18, CDH13, ZFHX3, B4GALT4, CAMK2G, PCDH19, GPR12, DIPK1A,
HNRNPA3, PHC3, MYPN, NEUROG2, TRA2B, LSM12, IGDCC4, FAM131B, KDM6A, CHD9, BACH2, MEF2C, GPR26, KCNAB1, ADCY7, PREPL, KIF24, RALGPS1, RAP2C, VAT1, TXLNG, SUPT16H, ZBTB7B, DKK3, YTHDF1,
MAF, HMBOX1, YPEL5, MARK1, POLQ, ATP6V1A, NRG2, UNC13A, MYH9, HK3, PPM1F, HOXC4, CRB1, SLC2A12, RAC2, TXNIP, NDFIP2, MRPL30, MEST, MYO5A, PRADC1, MAP2, MBTPS2, RBFOX1, PPP3R1,
GLI3, ZNF652, GALNT16, ABCC5, CUL3, CYB5R4, GABRA1, WDR89, IGF2BP1, CANX, ZNF532, CAPN7, ANKRD17, RBM47, ZNF281, SOX21, ZFY, RAB22A, RPS6KA3, TRIP12, ZSWIM5, MAPRE2, EDIL3, FAM120A, SLC2A2,
ZBTB21, UBE2N, NOL4L, PAPPA, SRFBP1, CHN2, SIPA1, ZSWIM6, TET2, CDKAL1, LZTFL1, TCF3, HMGCLL1, AGO1, TENT4A, KAT6A, USP36, PPP1R3A, KLF3, KCTD15, PROX1, ADGRA2, USF2, ADAT2, ATP2A2,
DICER1, CD83, RAB3B, APCDD1L, ANK3, SP3, BUB3, HNRNPU, HAPSTR1, RCOR2, SSR1, RUNX1, CASK, SETD7, COL5A2, PKIA, SPOCK1, TRMT9B, PXN, TCFL5, NF1, ZC3H12B, TACC1, TMEM245, CHORDC1,
NEUROD1, UACA, TIA1, DOK6, GSK3B, BAK1, SYNDIG1, GPR180, TCF12, MGAT4A, EVI5, POU2F1, LIN54, NFIA, TMEM132B, IQSEC1, CAMK2D, PRICKLE2, SYNCRIP, GGACT, BRSK1, DDHD1, RORA, PTPRB, ESRRG,
RPRD1A, SLC30A8, YTHDF3, FAM199X, SHANK2, GPR173, TMOD2, PAIP2B, TBL1XR1, PPP3CA, LRATD1, SIKE1, EYA3, ZFX, UTP25, S1PR3, AMER1, INO80D, PALM2AKAP2, ZNF518A, MAST4, CACNA2D2, TMOD3, CNOT6L, C1orf21,
ASPNAT, KCNA1, CREBZF, NACC2, YIPF6, JADE2, GSE1, NFIB, RNF169, PGAP1, ONECUT2, ITIH5, SLC6A17, ICA1L, ZMAT3, FZD4

Link: http://www.targetscan.org/cgi-bin/targetscan/vert_70/targetscan.cgi?mirg=hsa-miR-4639-5p
